Gene set: GOBP_LEUKOCYTE_MIGRATION_INVOLVED_IN_INFLAMMATORY_RESPONSE
Species: Homo sapiens
Database: MSigDB 2026.2.Hs, GO biological process
Description: leukocyte migration involved in inflammatory response
Exact source: GO:0002523

Members (17):
ALOX5, RTN4, PTN, CX3CL1, MDK, SLAMF8, SELE, FFAR2, TBX21, ITGB2, S100A9, FUT7, NINJ1, ELANE, CCR6, S100A8, ADAM8
